Organism: Homo sapiens
Source: Harmonizome dataset GeneRIF Biological Term Annotations
Set type: biological term
Association: gene-biological term associations from literature-supported statements describing functions of genes
Measurement: association by literature curation

Genes (12):
- CSF2 (colony stimulating factor 2)
- GGCX (gamma-glutamyl carboxylase)
- OGG1 (8-oxoguanine DNA glycosylase)
- PARP1 (poly(ADP-ribose) polymerase 1)
- POLH (DNA polymerase eta)
- RAD18 (RAD18 E3 ubiquitin protein ligase)
- SPI1 (Spi-1 proto-oncogene)
- TNF (tumor necrosis factor)
- TOP2A (DNA topoisomerase II alpha)
- UBE2B (ubiquitin conjugating enzyme E2 B)
- VKORC1 (vitamin K epoxide reductase complex subunit 1)
- WRN (WRN RecQ like helicase)

Gene set: hydroquinone
A benzenediol comprising benzene core carrying two hydroxy substituents para to each other. (Chemical Entities of Biological Interest Ontology, CHEBI_17594)
